microRNA set: innervation (GO:0060384)
Species: Mus musculus
Database: miEAA, GO Annotations indirect mature

microRNAs (96):
- mmu-let-7b-5p
- mmu-miR-101a-3p
- mmu-miR-101b-3p
- mmu-miR-105
- mmu-miR-1192
- mmu-miR-1195
- mmu-miR-1199-5p
- mmu-miR-128-3p
- mmu-miR-129-1-3p
- mmu-miR-129-2-3p
- mmu-miR-136-5p
- mmu-miR-144-3p
- mmu-miR-149-5p
- mmu-miR-150-5p
- mmu-miR-15a-5p
- mmu-miR-17-5p
- mmu-miR-181a-5p
- mmu-miR-185-5p
- mmu-miR-186-5p
- mmu-miR-1896
- mmu-miR-1971
- mmu-miR-1981-5p
- mmu-miR-1983
- mmu-miR-1b-5p
- mmu-miR-24-3p
- mmu-miR-27a-3p
- mmu-miR-27b-3p
- mmu-miR-290a-5p
- mmu-miR-291a-3p
- mmu-miR-292a-5p
- mmu-miR-294-3p
- mmu-miR-295-3p
- mmu-miR-297a-5p
- mmu-miR-297b-3p
- mmu-miR-297b-5p
- mmu-miR-297c-5p
- mmu-miR-301b-3p
- mmu-miR-302a-3p
- mmu-miR-302b-3p
- mmu-miR-302d-3p
- mmu-miR-3064-5p
- mmu-miR-3082-5p
- mmu-miR-3083-5p
- mmu-miR-3085-3p
- mmu-miR-3089-5p
- mmu-miR-30e-5p
- mmu-miR-3103-3p
- mmu-miR-3110-5p
- mmu-miR-324-3p
- mmu-miR-335-3p
- mmu-miR-340-5p
- mmu-miR-344d-3p
- mmu-miR-344e-3p
- mmu-miR-3473a
- mmu-miR-3473b
- mmu-miR-34b-3p
- mmu-miR-34b-5p
- mmu-miR-362-5p
- mmu-miR-410-3p
- mmu-miR-412-3p
- mmu-miR-425-5p
- mmu-miR-466a-3p
- mmu-miR-466b-3p
- mmu-miR-466c-3p
- mmu-miR-466d-3p
- mmu-miR-466d-5p
- mmu-miR-466e-3p
- mmu-miR-466i-5p
- mmu-miR-466k
- mmu-miR-466l-5p
- mmu-miR-466m-3p
- mmu-miR-466n-5p
- mmu-miR-466o-3p
- mmu-miR-466p-3p
- mmu-miR-467g
- mmu-miR-495-3p
- mmu-miR-5101
- mmu-miR-5125
- mmu-miR-5127
- mmu-miR-539-5p
- mmu-miR-541-5p
- mmu-miR-665-3p
- mmu-miR-669m-3p
- mmu-miR-686
- mmu-miR-692
- mmu-miR-703
- mmu-miR-706
- mmu-miR-743a-3p
- mmu-miR-743b-3p
- mmu-miR-758-3p
- mmu-miR-759
- mmu-miR-802-5p
- mmu-miR-804
- mmu-miR-875-3p
- mmu-miR-882
- mmu-miR-9-5p
